Disease: mitochondrial complex IV deficiency nuclear type 4
Species: Drosophila melanogaster
Database: Alliance of Genome Resources disease annotations
Description: A COX deficiency, benign infantile mitochondrial myopathy that has material basis in homozygous or compound heterozygous mutation in the SCO1 gene on chromosome 17p13.1.
Identifier: DOID:0070493
Synonyms: MC4DN4; SCO1-RELATED CONDITION
Parent terms: is a autosomal recessive disease; is a COX deficiency, benign infantile mitochondrial myopathy
Evidence codes: IEA electronic annotation

Associated genes (1):
- Scox (Synthesis of cytochrome c oxidase): implicated, CEC (P{GD898}unspecified) PMID:35663391 | implicated via orthology, IEA based on SCO1 (Hsa)
